Organism: Mus musculus
Source: miEAA, GO Annotations indirect mature

microRNAs (132):
- mmu-let-7a-5p
- mmu-let-7b-5p
- mmu-let-7c-5p
- mmu-let-7d-5p
- mmu-let-7e-5p
- mmu-let-7f-5p
- mmu-let-7g-5p
- mmu-let-7i-5p
- mmu-miR-101a-3p
- mmu-miR-106a-5p
- mmu-miR-106b-5p
- mmu-miR-10a-5p
- mmu-miR-10b-5p
- mmu-miR-1195
- mmu-miR-1198-5p
- mmu-miR-122-5p
- mmu-miR-124-3p
- mmu-miR-125a-5p
- mmu-miR-125b-5p
- mmu-miR-129-1-3p
- mmu-miR-129-2-3p
- mmu-miR-135a-2-3p
- mmu-miR-146a-5p
- mmu-miR-150-5p
- mmu-miR-155-3p
- mmu-miR-155-5p
- mmu-miR-15a-5p
- mmu-miR-17-5p
- mmu-miR-181a-5p
- mmu-miR-184-3p
- mmu-miR-1843a-5p
- mmu-miR-1894-5p
- mmu-miR-1896
- mmu-miR-1903
- mmu-miR-1949
- mmu-miR-1953
- mmu-miR-1955-3p
- mmu-miR-1961
- mmu-miR-1971
- mmu-miR-1981-5p
- mmu-miR-19b-3p
- mmu-miR-1b-5p
- mmu-miR-200a-3p
- mmu-miR-200b-3p
- mmu-miR-202-3p
- mmu-miR-207
- mmu-miR-20a-5p
- mmu-miR-223-3p
- mmu-miR-23a-3p
- mmu-miR-24-3p
- mmu-miR-26a-5p
- mmu-miR-28a-5p
- mmu-miR-290a-5p
- mmu-miR-292a-5p
- mmu-miR-296-5p
- mmu-miR-297b-3p
- mmu-miR-29a-3p
- mmu-miR-301a-3p
- mmu-miR-3064-5p
- mmu-miR-3082-3p
- mmu-miR-3082-5p
- mmu-miR-3083-5p
- mmu-miR-3085-3p
- mmu-miR-3089-5p
- mmu-miR-3094-5p
- mmu-miR-3097-3p
- mmu-miR-30b-5p
- mmu-miR-3100-5p
- mmu-miR-3102-3p
- mmu-miR-3104-5p
- mmu-miR-3110-5p
- mmu-miR-329-3p
- mmu-miR-339-5p
- mmu-miR-340-5p
- mmu-miR-3473b
- mmu-miR-3473d
- mmu-miR-34b-5p
- mmu-miR-350-3p
- mmu-miR-351-5p
- mmu-miR-362-3p
- mmu-miR-375-3p
- mmu-miR-376b-3p
- mmu-miR-378a-3p
- mmu-miR-425-5p
- mmu-miR-450b-3p
- mmu-miR-466a-3p
- mmu-miR-466b-3p
- mmu-miR-466c-3p
- mmu-miR-466d-3p
- mmu-miR-466d-5p
- mmu-miR-466e-3p
- mmu-miR-466f-3p
- mmu-miR-466h-5p
- mmu-miR-466i-3p
- mmu-miR-466i-5p
- mmu-miR-466j
- mmu-miR-466k
- mmu-miR-466l-3p
- mmu-miR-466l-5p
- mmu-miR-466m-3p
- mmu-miR-466m-5p
- mmu-miR-466n-3p
- mmu-miR-466n-5p
- mmu-miR-466o-3p
- mmu-miR-466p-3p
- mmu-miR-467f
- mmu-miR-467g
- mmu-miR-483-5p
- mmu-miR-505-5p
- mmu-miR-5098
- mmu-miR-5101
- mmu-miR-5125
- mmu-miR-5127
- mmu-miR-5135
- mmu-miR-665-3p
- mmu-miR-669f-3p
- mmu-miR-669m-3p
- mmu-miR-669m-5p
- mmu-miR-674-5p
- mmu-miR-692
- mmu-miR-695
- mmu-miR-697
- mmu-miR-706
- mmu-miR-708-5p
- mmu-miR-709
- mmu-miR-717
- mmu-miR-758-3p
- mmu-miR-759
- mmu-miR-875-5p
- mmu-miR-9-5p
- mmu-miR-93-5p
- mmu-miR-98-5p

microRNA set: receptor signaling pathway via JAK-STAT (GO:0007259)
